Organism: Danio rerio
Source: Alliance of Genome Resources disease annotations
Evidence codes: IEA electronic annotation; TAS traceable author statement

Associated genes (2):
- rlbp1a (retinaldehyde binding protein 1a): implicated, TAS (zh8) PMID:34668483 | implicated via orthology, IEA based on RLBP1 (Hsa)
- rlbp1b (retinaldehyde binding protein 1b): implicated via orthology, IEA based on RLBP1 (Hsa)

Disease: Newfoundland cone-rod dystrophy
A cone-rod dystrophy that has material basis in homozygous or compound heterozygous mutation in the RLBP1 gene on chromosome 15q26.
Identifier: DOID:0111015
Synonyms: NFRCD
Parent terms: is a cone-rod dystrophy; is a retinitis pigmentosa
